Set: ciliary base
Species: Homo sapiens
Database: Harmonizome dataset GO Cellular Component Annotations 2015
Description: Area of the cilium (also called flagellum) where the basal body and the axoneme are anchored to the plasma membrane. The ciliary base encompasses the distal part of the basal body, transition fibers and transition zone and is structurally and functionally very distinct from the rest of the cilium. In this area proteins are sorted and filtered before entering the cilium, and many ciliary proteins localize specifically to this area. (Gene Ontology, GO_0097546)
Link: http://amigo.geneontology.org/amigo/term/GO:0097546
Set type: cellular component

Genes (21):
CEP126, GLI1, GLI2, GLI3, IFT20, IFT52, IFT88, INVS, NEK8, NPHP1, NPHP4, ODAD2, PRKACA, PRKACB, PRKACG, PRKAR1A, PRKAR1B, PRKAR2A, PRKAR2B, SUFU, TULP3
